# cortical microtubule plus-end

Organism: Rattus norvegicus
Source: Gene Ontology annotations
Aspect: cellular component
Evidence codes: ISO sequence orthology

The plus-end of a cortical microtubule.

Genes annotated directly (2):
- Clasp2 (cytoplasmic linker associated protein 2): located in, ISO
- Pde4dip (phosphodiesterase 4D interacting protein): located in, ISO

Identifier: GO:1903754
Synonyms: cortical microtubule plus end
Parent terms: is a cytoplasmic microtubule plus-end; part of cortical microtubule
